Gene list: KAT6A
Species: Homo sapiens
Database: Harmonizome dataset Pathway Commons Protein-Protein Interactions
Description: K(lysine) acetyltransferase 6A. This gene encodes a member of the MOZ, YBFR2, SAS2, TIP60 family of histone acetyltransferases. The protein is composed of a nuclear localization domain, a double C2H2 zinc finger domain that binds to acetylated histone tails, a histone acetyl-transferase domain, a glutamate/aspartate-rich region, and a serine- and methionine-rich transactivation domain. It is part of a complex that acetylates lysine-9 residues in histone 3, and in addition, it acts as a co-activator for several transcription factors. Allelic variants of this gene are associated with autosomal dominant mental retardation-32. Alternative splicing results in multiple transcript variants. [provided by RefSeq, Apr 2015] (NCBI Entrez Gene Database, 7994)
Link: http://www.ncbi.nlm.nih.gov/gene/7994
Set type: interacting protein
Association: protein-protein associations from low-throughput or high-throughput protein-protein interaction data
Measurement: association by data aggregation

Genes (25):
CREBBP, BRPF1, HSPA4, H4C6, ING5, RUNX1, ELAVL1, H3-4, EP300, MEAF6, SPI1, TP53, H3C2, UBC, ATXN1, H3C15, KMT2A, RERE, SYMPK, ESR1, MAFK, H3-5, ATN1, WDR5, UBE2U
